regulation of spindle assembly (GO:0090169)
Homo sapiens, miEAA, GO Annotations indirect mature

microRNAs (53):
hsa-miR-510-3p, hsa-miR-3620-5p, hsa-miR-302c-3p, hsa-miR-5001-5p, hsa-miR-548v, hsa-miR-93-3p, hsa-miR-6759-5p, hsa-miR-4296, hsa-miR-4729, hsa-miR-151a-3p, hsa-miR-222-3p, hsa-miR-5701, hsa-miR-16-5p, hsa-miR-25-3p, hsa-miR-6796-5p, hsa-miR-548n, hsa-miR-488-3p, hsa-miR-361-5p, hsa-miR-187-5p, hsa-miR-6829-5p, hsa-miR-581, hsa-miR-32-5p, hsa-miR-363-3p, hsa-miR-640, hsa-miR-6762-3p,
hsa-miR-5696, hsa-miR-7703, hsa-miR-18b-5p, hsa-miR-633, hsa-miR-1284, hsa-miR-762, hsa-miR-4796-5p, hsa-miR-4498, hsa-miR-769-3p, hsa-miR-4675, hsa-miR-92a-3p, hsa-miR-92b-3p, hsa-miR-221-3p, hsa-miR-4492, hsa-miR-137-3p, hsa-miR-4325, hsa-miR-218-5p, hsa-miR-512-3p, hsa-miR-4656, hsa-miR-19a-3p, hsa-miR-367-3p, hsa-miR-4265, hsa-miR-18a-5p, hsa-miR-4473, hsa-miR-520f-3p,
hsa-miR-4741, hsa-miR-1587, hsa-miR-4322
